GO term: GDP-fucose import into Golgi lumen
Species: Drosophila melanogaster
Database: Gene Ontology annotations
Description: The directed movement of GDP-fucose into the Golgi lumen. GDP-fucose is a substance composed of fucose in glycosidic linkage with guanosine diphosphate.
Identifier: GO:0036085
Synonyms: GDP-fucose import into Golgi; GDP-fucose transport across Golgi membrane; GDP-fucose transport into Golgi lumen
Parent terms: is a GDP-fucose transmembrane transport; is a cytosol to Golgi apparatus transport
Aspect: biological process
Evidence codes: IBA biological aspect of ancestor; IDA direct assay; IMP mutant phenotype

Genes annotated directly (1):
- nac (neuronally altered carbohydrate): involved in, IDA PMID:22745127; IMP PMID:22745127; IBA
